# AC007383.4

Organism: Homo sapiens
Source: miEAA, NPInter mature

microRNAs (5):
hsa-miR-1251-5p hsa-miR-151a-3p hsa-miR-202-3p hsa-miR-433-3p hsa-miR-760
